Organism: Xenopus laevis
Source: Gene Ontology annotations
Aspect: biological process
Evidence codes: ISS sequence or structural similarity

Genes annotated directly (1):
- bdh2.L (3-hydroxybutyrate dehydrogenase 2 L homeolog): acts upstream of or within, ISS

Further genes annotated to more specific terms (14):
- flvcr1.L
- cox10.S
- cox10.L
- blvra.L (biliverdin reductase A L homeolog)
- hmox2.S
- ppox.L (protoporphyrinogen oxidase L homeolog)
- uros.S (uroporphyrinogen III synthase S homeolog)
- flvcr1.S
- fech.L (ferrochelatase L homeolog)
- hmox1.S
- uros.L (uroporphyrinogen III synthase L homeolog)
- cox15.S (cytochrome c oxidase assembly homolog COX15 S homeolog)
- hmox1.L
- fech.S (ferrochelatase S homeolog)

GO term: heme metabolic process
The chemical reactions and pathways involving heme, any compound of iron complexed in a porphyrin (tetrapyrrole) ring.
Identifier: GO:0042168
Synonyms: haem metabolic process; haem metabolism; heme metabolism
Parent terms: is a porphyrin-containing compound metabolic process; is a pigment metabolic process
Child terms with annotated genes: heme biosynthetic process (10); heme oxidation (3); heme catabolic process (1)
